# metanephric mesenchyme development

Organism: Homo sapiens
Source: Harmonizome dataset GO Biological Process Annotations 2015
Set type: biological process

The biological process whose specific outcome is the progression of a metanephric mesenchyme from an initial condition to its mature state. This process begins with the formation of metanephric mesenchyme and ends with the mature structure. Metanephric mesenchyme is the tissue made up of loosely connected mesenchymal cells in the metanephros. (Gene Ontology, GO_0072075)

Genes (8):
- SIX1 (SIX homeobox 1)
- SIX4 (SIX homeobox 4)
- WT1 (WT1 transcription factor)
- PKD2 (polycystin 2, transient receptor potential cation channel)
- BASP1 (brain abundant membrane attached signal protein 1)
- PAX2 (paired box 2)
- OSR1 (odd-skipped related transcription factor 1)
- PDGFRB (platelet derived growth factor receptor beta)

Link: http://amigo.geneontology.org/amigo/term/GO:0072075
